Disease: familial meningioma
Species: Xenopus laevis
Database: Alliance of Genome Resources disease annotations
Identifier: DOID:4586
Parent terms: is a meningioma; is a Hereditary Neoplastic Syndromes
Evidence codes: IEA electronic annotation

Associated genes (12):
- mn1.L (meningioma (disrupted in balanced translocation) 1 L homeolog): implicated via orthology, IEA based on MN1 (Hsa)
- mn1.S (meningioma (disrupted in balanced translocation) 1 S homeolog): implicated via orthology, IEA based on MN1 (Hsa)
- nf2.L (NF2, moesin-ezrin-radixin like (MERLIN) tumor suppressor L homeolog): implicated via orthology, IEA based on NF2 (Hsa)
- nf2.S (NF2, moesin-ezrin-radixin like (MERLIN) tumor suppressor S homeolog): implicated via orthology, IEA based on NF2 (Hsa)
- pdgfb.L (platelet derived growth factor subunit B L homeolog): implicated via orthology, IEA based on PDGFB (Hsa)
- pdgfb.S (platelet derived growth factor subunit B S homeolog): implicated via orthology, IEA based on PDGFB (Hsa)
- pten.L (phosphatase and tensin homolog L homeolog): implicated via orthology, IEA based on PTEN (Hsa)
- pten.S (phosphatase and tensin homolog S homeolog): implicated via orthology, IEA based on PTEN (Hsa)
- smarce1.L (SWI/SNF related BAF chromatin remodeling complex subunit E1 L homeolog): implicated via orthology, IEA based on SMARCE1 (Hsa)
- smarce1.S (SWI/SNF related BAF chromatin remodeling complex subunit E1 S homeolog): implicated via orthology, IEA based on SMARCE1 (Hsa)
- sufu.L (SUFU negative regulator of hedgehog signaling L homeolog): implicated via orthology, IEA based on SUFU (Hsa)
- sufu.S (SUFU negative regulator of hedgehog signaling S homeolog): implicated via orthology, IEA based on SUFU (Hsa)
